microRNA set: CD8-positive, alpha-beta T cell differentiation (GO:0043374)
Species: Homo sapiens
Database: miEAA, GO Annotations indirect mature

microRNAs (16):
hsa-miR-1228-3p hsa-miR-205-5p hsa-miR-2115-5p hsa-miR-2681-5p hsa-miR-3127-3p hsa-miR-342-3p hsa-miR-4267 hsa-miR-4724-5p hsa-miR-500b-3p hsa-miR-5696 hsa-miR-579-3p hsa-miR-6510-5p hsa-miR-664b-3p hsa-miR-6736-3p hsa-miR-6756-3p hsa-miR-9500
